retrograde neuronal dense core vesicle transport
Gallus gallus, Gene Ontology annotations

The directed movement of neuronal dense core vesicles along axonal microtubules towards the cell body.

Identifier: GO:1990049
Synonyms: retrograde dense core granule trafficking; retrograde dense core granule transport
Parent terms: is a retrograde axonal transport; is a vesicle transport along microtubule; is a dense core granule cytoskeletal transport
Aspect: biological process
Evidence codes: IBA biological aspect of ancestor

Genes annotated directly (2):
- KIF1A (kinesin family member 1A): involved in, IBA
- KIF1B (kinesin family member 1B): involved in, IBA
